Organism: Homo sapiens
Source: miEAA, TransmiR Transcription factors precursor

microRNAs (98):
hsa-mir-548s hsa-mir-3907 hsa-mir-342 hsa-mir-6516 hsa-mir-3658 hsa-mir-922 hsa-mir-8082 hsa-mir-3130-1 hsa-mir-6133 hsa-mir-6843 hsa-mir-11181 hsa-mir-4308 hsa-mir-6079 hsa-mir-6726 hsa-mir-3622a hsa-mir-4700 hsa-mir-3195 hsa-mir-486-1 hsa-mir-6766 hsa-mir-7848 hsa-mir-6753 hsa-mir-1825 hsa-mir-4418 hsa-mir-199a-2 hsa-mir-3929
hsa-mir-5189 hsa-mir-326 hsa-mir-6760 hsa-mir-4648 hsa-mir-3159 hsa-mir-613 hsa-mir-4670 hsa-let-7g hsa-mir-7-2 hsa-mir-934 hsa-mir-1207 hsa-mir-1243 hsa-mir-7702 hsa-mir-4681 hsa-mir-620 hsa-mir-3919 hsa-mir-3183 hsa-mir-9899 hsa-mir-4270 hsa-mir-3156-1 hsa-mir-3606 hsa-mir-181b-1 hsa-mir-3679 hsa-mir-7973-2 hsa-mir-4289
hsa-mir-4756 hsa-mir-5691 hsa-mir-7847 hsa-mir-1245b hsa-mir-5700 hsa-mir-3160-1 hsa-mir-3130-2 hsa-mir-3165 hsa-mir-588 hsa-mir-3938 hsa-mir-4740 hsa-mir-1268b hsa-mir-582 hsa-mir-4729 hsa-mir-23a hsa-mir-4775 hsa-mir-4310 hsa-mir-3935 hsa-mir-219b hsa-mir-548aa-2 hsa-mir-204 hsa-mir-181a-1 hsa-mir-218-2 hsa-mir-6821 hsa-mir-6880
hsa-mir-617 hsa-mir-8053 hsa-mir-591 hsa-mir-27a hsa-mir-24-2 hsa-mir-595 hsa-mir-3941 hsa-mir-3682 hsa-mir-1302-5 hsa-mir-4781 hsa-mir-4803 hsa-mir-1245a hsa-mir-1266 hsa-mir-1262 hsa-mir-214 hsa-mir-6745 hsa-mir-346 hsa-mir-3152 hsa-mir-6863 hsa-mir-3921 hsa-mir-6803 hsa-mir-4744 hsa-mir-600

microRNA set: HAND2
